Set: phospholipid homeostasis
Species: Homo sapiens
Database: Harmonizome dataset GO Biological Process Annotations 2025
Description: Any process involved in the maintenance of an internal steady state of phospholipid within an organism or cell. (Gene Ontology, GO_0055091)
Link: http://amigo.geneontology.org/amigo/term/GO:0055091
Set type: biological process
Association: gene-biological process associations from curated gene annotations
Measurement: association by literature curation

Genes (13):
- ABCA1 (ATP binding cassette subfamily A member 1)
- ABCB11 (ATP binding cassette subfamily B member 11)
- ABCG1 (ATP binding cassette subfamily G member 1)
- ANGPTL3 (angiopoietin like 3)
- APOA1 (apolipoprotein A1)
- CETP (cholesteryl ester transfer protein)
- FABP3 (fatty acid binding protein 3)
- HNF1A (HNF1 homeobox A)
- LIPG (lipase G, endothelial type)
- RCN3 (reticulocalbin 3)
- SLC25A46 (solute carrier family 25 member 46)
- TLCD1 (TLC domain containing 1)
- TLCD2 (TLC domain containing 2)
